Organism: Homo sapiens
Source: Harmonizome dataset COSMIC Cell Line Gene Mutation Profiles
Set type: cell line
Association: gene-cell line associations by mutation of gene in cell line
Measurement: gene mutation by data aggregation

Genes (642):
PLEKHA6, NUS1, DDX20, USP35, FMO4, ACSM4, IL4I1, RANBP3L, TMEM108, ZNF816, MYH10, FMN2, NRROS, PSG8, NTF3, TAS2R43, VAMP1, MAMDC4, NOX5, ADGRG6, RAD17, MYH13, BCOR, PCDHB3, TONSL,
SLC12A4, CCDC74A, AP4B1, SCN3B, PSMG2, OAS2, PCDHGA3, AGBL1, EVC, CYTH4, TNFRSF12A, PAX6, PDE4DIP, PRAG1, OTOG, SPATA18, ZNF117, COL24A1, ZNF736, PXDN, EML5, SP3, CLPSL2, TOGARAM1, ANKK1,
SPTLC3, FOCAD, SRGAP2, ANKRD30BL, PHRF1, MAMDC2, GOT1L1, SH3TC1, ATG9B, ZNF121, IGFN1, TEX14, LAMC3, NOMO1, IGSF1, ZNF546, BEND3, PPAN-P2RY11, HERC4, SLC22A25, ISX, CACNA1E, DUSP12, ATP7A, PXDNL,
MMAA, OAS1, RSBN1, PPFIA4, ZNF679, PCDHG@, VASH2, TEP1, MTMR8, CDK3, COL6A6, DNAH6, MSMO1, ZNF616, CRAMP1, OR5AU1, AGAP3, GRIPAP1, SPTB, HPN, NTRK1, ATXN7, FBXO17, PTPRZ1, CCDC141,
ENPEP, RBBP6, TP53, POM121L12, GJA3, ST3GAL6, SNTG2, STEAP1B, ZNF622, DEPDC1, OR1L1, PRKDC, OR13G1, AHNAK2, AGAP6, FAM111B, CDKL5, ECI2, SCAF11, CIITA, IARS1, LMOD3, ZNF598, FBXO22, CDH23,
DRC9, ABCA10, ZC3H6, THSD7A, FAM120B, GCNA, PLA2G4C, CACNB3, CTNS, RANBP2, BAX, PITRM1, NMUR2, SIM1, PKD1, COL6A5, HERC2, GRAP2, OBSCN, PADI4, PDCD11, ZC2HC1C, SLC16A9, TREML2, MCCC2,
ERLIN2, HLA-C, EMILIN3, VWA3A, NR2C1, ATM, PEPD, CLIP4, CRLF3, RXRA, MRE11, DOCK4, LIX1, TINF2, ELAVL3, GPR141, FMN1, MYO1B, COL5A1, ATP2B3, SLC31A1, DNAH3, CACNA1H, DUSP16, BOLA1,
PC, SYNJ2, NIBAN3, LY6H, BMS1, SYNE2, SLC9C1, MTMR7, NAP1L1, SLAMF8, NACA, SNRNP200, MYLK, PLEC, ZDHHC22, AP1G1, PALMD, CDK11A, PEG3, SLC12A6, CNKSR2, ANKRD26, DBH, HUWE1, ABCA4,
PCNX1, TBC1D14, DSP, BCL9, KIAA1549, AVIL, PMF1, IDO2, H2BC12, KANK4, ZNF669, TSHZ2, CCDC9, ZDHHC16, NEB, GOLGA8H, ATRX, ABCB5, VPS16, SCN1A, TNFSF15, UBA2, ATP1A3, TGFB2, ABCA2,
TXNDC11, PTPN21, AKAP13, RUNDC3B, FAT2, CNGA2, ALMS1, GPR108, RTL3, ABCC6, MFSD2A, LRRC4C, AKR1D1, MYOG, POM121C, HYDIN, MUC19, COL6A3, KNDC1, SIRPA, ANKRD36, NEDD4, LRRK2, PPP4R1, ARMCX2,
MUC16, DOCK10, ADAM22, ECPAS, MTG2, SLC60A2, CHRNA4, PDHA2, CCDC80, CHD7, USP24, NAMPT, RPL4, SUPT6H, TRPV2, MYH15, SIKE1, GLI1, KIF18B, FAM8A1, CNDP1, LATS1, UBQLN3, GPR18, SCUBE2,
DMXL2, HSPA8, PPM1D, MRPL4, TLR1, RREB1, KCNB2, ITIH5, ACBD6, CEP164, GLIS1, CIMIP2A, MMRN2, PREB, ZNF84, SLC25A37, STAG3, KLRK1, ADGRL3, MUC5AC, ANKRD36C, FEZ2, MYCBP2, SLC5A6, DNAH8,
ADCY3, TAF3, PIGB, PLXNC1, H1-3, PCDH11X, PLAGL1, CCDC66, PTH1R, FAM110B, UNC13C, STAB2, MFN2, NUTM2G, MS4A12, FRAS1, IGHMBP2, GDI1, PALB2, PLCG2, ARL4A, MYO15A, CLCN1, SPICE1, LTBP1,
MMP12, GCAT, OR10C1, FAM135A, PRX, KRT85, AKAP9, ANO7, MLXIPL, ADAM2, OR2A7, CNTN5, FOXJ2, TAGAP, RIMBP2, ZBTB16, DNAH5, ARHGAP17, PKHD1L1, ZC2HC1B, PRH1, ARHGAP36, IRX3, ERGIC2, ADAMTS9,
WWC3, MZF1, CCT7, CCDC150, ZBTB24, ITGB7, ACAP2, SLC26A9, FRMPD1, ATR, RIF1, ANKS1B, E2F4, SLC12A1, PID1, TGIF2LX, MUC6, DPP8, DOT1L, LAMA5, SULT1C3, CCDC146, CES1, TNKS, ADAMTS6,
CNTF, MMP17, OR6B1, TTN, SIRPG, H2BC26, RYR3, SLC17A1, GOLGA5, DNAH7, HMGCR, GPR52, PLIN4, VCAN, ZNF549, PABPC3, RAB29, POP4, ISLR, CORIN, SYNDIG1, RELN, OR2B11, RABGAP1, OR2T11,
FGFR3, RGMA, PPAN, HEATR5B, ADGRL2, FUT5, KHNYN, SEPTIN14, ZNF532, GLRA4, HECW1, KMT2A, SH3GL1, IL13RA1, CNGA3, IGFBP2, PCDH7, DRC7, USP45, ABHD8, SCAND3, DCHS2, GPBP1, KIF1C, EIF4G3,
PCDHA3, TNP2, FADS2, DCX, KRAS, FAM20B, MXRA5, ZNF646, ANKRD29, NBEAL1, TMC6, TLL2, KCNJ9, RASGRP4, HEG1, NLRP7, SPEN, PLD5, GUCY1A1, ABCC11, DLX4, ZNF257, OR52I2, NAA11, PCK1,
FAT1, OR51H1, GPRC6A, RARS1, TRRAP, NHLRC2, FER1L6, KIF19, SYT15, CHST14, ZNF506, RALY, TULP4, MYH6, CCDC149, SMARCC2, NECAP1, DNA2, NFE2L3, NRG3, CUX2, PSTK, COPS7B, BRCA2, AATF,
GRIA4, WDR41, XIRP2, APOL6, PCDHGA2, ENPP3, C3, CACNG2, TAB2, HSPD1, HELZ2, NBAS, BBS1, UROC1, RAI2, FLG, PSEN2, CHST12, SERPINI1, PLEKHM1, ITPRID1, HYAL1, MYO5A, NOM1, NSD2,
SLC12A3, MAP2, KIF4B, RPGR, PCDHGA5, ADAM9, TOR3A, ROR2, CDC42EP4, CNTNAP3B, CLEC4M, OXR1, OR51A7, CHD8, CERT1, ABCA7, KCNK7, ASB12, LMF2, IRAK3, MAGEH1, SLCO4A1, LRP2, MTAP, DRAP1,
RBM24, FAM9B, VAC14, DIAPH3, GLS, NLRP11, TAP1, HCLS1, HERC1, CHUK, ARL1, FAABTP, RBBP8, ECD, HHIPL1, TMEM14B, TECR, MGAM, LIN7C, DENND2B, TG, KIF2B, LILRB4, NFATC2, FURIN,
STK11, CASK, HS6ST2, VSIG1, LRRC37A2, PCDH9, BARD1, ZIM2, DIDO1, GJD2, LGALS8, MYO16, IGSF10, CPNE6, COL4A2, GLDN, SPC24, KANK1, CACNA1A, MRPL54, RECQL4, PKP2, ZNF827, HPS4, SCLT1,
ZFP62, PLPPR4, PNMA8B, INTS1, SUSD4, TULP1, TRPC5, CDK11B, SLC25A18, TFRC, PLXNB2, PCDH20, FSHR, ZNF521, PRPF31, LRRC1, TNRC18, NECAB2, KMT2C, PCDHGA11, TAS2R46, DIP2A, ABCB1, WDR91, FN1,
LILRB2, CFAP65, PLAA, CDC27, F11, KCNT2, DDX39B, ZPBP, MUC5B, MMP21, NUP133, HEATR5A, PPRC1, SREBF2, TFAP2E, CYFIP1, NDUFB7, TCF7L2, CYP2A7P1, EPPK1, ZNF81, MMP3, UBR4, PCDHA11, BEND2,
PPP1R12A, PALD1, GCC2, PLIN5, RFTN1, DLG1, TDRD9, KATNAL2, RDH16, POC1A, ZFP64, HMCN1, RFX1, KCNE5, POLG2, VCX3A, ZSCAN10

Gene set: HCC-56
cell line derived from large_intestine (Cancer Cell Line Encyclopedia)
